Compound: Salsolinol-1-carboxylic acid
Species: Homo sapiens
Database: Probes & Drugs

Targets (5):
- RECQL (RecQ like helicase): biochemical pActivity 4.97
- FFP: biochemical pActivity 4.25
- MAPT (microtubule associated protein tau): biochemical pActivity 4.8
- ALDH1A1 (aldehyde dehydrogenase 1 family member A1): biochemical pActivity 4.45
- TDP1 (tyrosyl-DNA phosphodiesterase 1): biochemical pActivity 4.75
